BIOCARTA_RECK_PATHWAY
Homo sapiens, MSigDB 2026.2.Hs, BioCarta pathways

Inhibition of Matrix Metalloproteinases

Members (9):
- HRAS (HRas proto-oncogene, GTPase)
- MMP14 (matrix metallopeptidase 14)
- MMP2 (matrix metallopeptidase 2)
- MMP9 (matrix metallopeptidase 9)
- RECK (reversion inducing cysteine rich protein with kazal motifs)
- TIMP1 (TIMP metallopeptidase inhibitor 1)
- TIMP2 (TIMP metallopeptidase inhibitor 2)
- TIMP3 (TIMP metallopeptidase inhibitor 3)
- TIMP4 (TIMP metallopeptidase inhibitor 4)
